Disease: Otitis
Species: Homo sapiens
Database: Rat Genome Database disease ontology annotations
Description: Inflammation of the ear, which may be marked by pain (EARACHE), fever, HEARING DISORDERS, and VERTIGO. Inflammation of the external ear is OTITIS EXTERNA; of the middle ear, OTITIS MEDIA; of the inner ear, LABYRINTHITIS.
Identifier: DOID:9007481
Synonyms: Ear Inflammation; Ear Inflammations; Otitides
Parent terms: is a auditory system disease; is a Inflammation
Child terms with annotated genes: otitis media (140); labyrinthitis (2); otitis externa (1)
Evidence codes: IAGP association of genotype and phenotype

Genes annotated directly (2):
- SMARCD2 (SWI/SNF related BAF chromatin remodeling complex subunit D2): IAGP from ClinVar
- STAT3 (signal transducer and activator of transcription 3): IAGP from ClinVar

Further genes annotated to more specific terms (141):
STXBP1 COL3A1 GLB1 MUC1 DKC1 IL17A DNAH5 IL4R OXGR1 CTSB PAK3 BPIFA1 FGF6 RELA ALB GUSB MECOM SCN2A BTC FOXP1 DEFB1 SLPI FGF10 IFIH1 TLR7
LCP1 SCNN1B LTC4S SH3PXD2B LMNA C3 CALD1 IL6 S100A8 CX3CR1 OTOG PLG SCGB1A1 LTB4R SCN2B EDARADD KDR C2 CYSLTR2 IL4 PTH PLA2G6 PTAFR MBL2 A2ML1
PHEX HIVEP2 CBY1 NOS2 NF2 MMP3 NCF2 SCNN1G MMP2 FN1 SALL4 SYNCRIP TNF MUC4 IL1A ARPC4 LTA4H BMP4 FLT1 GRIN2B FBXO11 OSMR FGF3 CHAMP1 CFB
BMP7 MRTFB S100A9 EYA4 PTCHD1 IL1B IDUA ENPP1 CDHR3 MED13L BMP8A VEGFA CXCL8 CSNK2A1 DSTN MAPK8 DOCK8 NAGLU EDAR DYRK1A LTF CHD7 MTOR ASXL3 FGFR1
MUC5AC SLC2A1 CAT EDA BMP1 TP73 SCN8A ADNP IFNG IL10RA NLRP12 ICAM1 SERPINA1 SETBP1 DUSP1 A2M MUC3A MMP9 PLAU TLR2 IL2 SCNN1A CTSL CTSK RPL38
BMP6 SPINK5 MUC17 E2F4 NISCH IL10 TGIF1 TBX1 IL22 SMAD6 MUC5B PPP2R5D ANKRD11 TLR4 LRBA CRP
